GO term: nitric oxide binding
Species: Macaca mulatta
Database: Gene Ontology annotations
Description: Binding to nitric oxide (NO).
Identifier: GO:0070026
Synonyms: nitrogen monoxide binding; nitrosyl binding; NO binding
Parent terms: is a small molecule binding
Aspect: molecular function
Evidence codes: IEA electronic annotation

Genes annotated directly (1):
- THAP4 (THAP domain containing 4): enables, IEA
